19185848-TableS4
Mus musculus, Enrichr library GeneSigDB

Study: PMID:19185848
Set type: gene signatures transcribed from tables of published papers
Resource: https://pubmed.ncbi.nlm.nih.gov/22110038/

Genes (251):
1700025G04Rik Rexo5 Cenpw Mis18a Selenoh Anapc15 Dusp8 Bora Nol4l AC101915.2 AC102494.1 AC120128.1 AC122481.1 AC153591.2 AC161256.1 AC163389.1 AC164004.4 Afap1 AL732538.1 AL773518.1 Apc Apc2 Arhgef7 Arl6ip1 Atp6v0b
Atp6v0d1 Atp6v1a Atp8b2 Atp9a Aurkb Basp1 BC031353 BC048355 BC055324 BC068157 Bdh1 Birc5 Bola2 R3hdm4 Cacnb4 Camk2d Ccnb1 Cdc20 Cdc25c Cdca4 Cdk5r1 Celf2 Cenpa Cenpm Cenpp
Cep83 Chgb Chtf18 Cinp Cks1b Clcn4 Cmc2 Cntnap4 Cpeb4 Knstrn Dcps Dcx Ddx17 Dixdc1 Dlg2 Dlgap5 Dnajb5 Dnajc6 Dner Dpysl3 Dsn1 Dtymk Dync1li2 Efr3b
Epb41l1 Epc1 Evi5l Fads2 Fanci Fancl Fat2 Fkbp1b Fkbp2 Gabbr1 Gdi1 Gdpd5 SIP1 Gemin6 Gimap8 Gins1 Gmnn Gpr162 Gprin3 Grina Gtf3c2 H2ac25 Hirip3 Hmmr Hspa14
Ift74 Incenp Ipo13 Kat2a Kcnk2 Kcnq2 Kdm5b Kdm6b Kif11 Kif22 Kif2c Kif5c Klc1 L1cam L3mbtl2 Lrr1 Lrwd1 Lsm2 Madd Map1lc3b Map3k12 Mapk10 Mapt Marcksl1 Med9
Micall1 Mindy2 Mis12 Mllt11 Mmp24 Mir678 Mrpl42 Mtmr4 Ncapg Ncaph Nde1 Ndrg4 Nek2 Nelfe Neto2 Nfib Nrl Nsg1 Nsmce2 Nthl1 Nup37 Nup85 Oaz2 Oip5 Pa2g4
Pacsin1 Pak1 Pak5 Pctp Pimreg Pkia Plcd1 Plekha1 Plk4 Plxna3 Pmf1 Pms1 Poc1b Pola1 Porcn Ppfia3 Ppil1 Ppm1e Ppp2r5b Ppp3cb Prpf31 Prps2 Prr11 Ptp4a1 Pycr2
Rab6a Rad51b Rad54l Rdm1 Reep1 Rfc2 Rfc5 Riok3 Ripor1 Rnaseh2b Rnf14 Rora RP23-211O23.2 RP23-365O6.1 RP23-385M5.2 RP23-459F14.1 RP23-71A1.2 RP24-350P11.3 Rtn1 Sae1 Scrn1 Sema4g Sgo1 Sh3kbp1 Shank3
Shmt1 Ska1 Skp2 Slc39a6 Snrnp40 Snrpb Snrpd1 Snrpf Snx9 Spag5 Spc24 Spr Ssbp3 Ssrp1 Stmn3 Stmn4 Stx1b Stxbp1 Suv39h1 Sv2a Syn1 Syt1 Syt11 Tacc3 Tcf4
Tcof1 Tdp1 Tk1 Tmem123 Tmub2 Tnik Trafd1 Trappc12 Trio Trip13 Trpc4ap Ttc3 Ttk Ube2b Ube2c Ube2ql1 Uchl5 Vamp2 Wdr13 Wdr47 Wdr77 Wsb2 Xkr5 Zbtb43 Zdhhc17
Zfp287 Zfp551
